Organism: Canis lupus familiaris
Source: Gene Ontology annotations
Aspect: biological process
Evidence codes: IBA biological aspect of ancestor; IEA electronic annotation

Genes annotated directly (3):
- LRPAP1 (LDL receptor related protein associated protein 1): involved in, IEA
- ANKRD13A (ankyrin repeat domain 13A): involved in, IBA
- ANKRD13B (ankyrin repeat domain 13B): involved in, IBA

Further genes annotated to more specific terms (53):
A0A8I3S7N3, AAK1, ANGPT1, ANKRD13D, ANXA2, APOC2, ARAP1, ARC, ARRB2, ATAD1, B2M, BICD1, BMP2K, C3, CBL, CCDC32, CCR7, CD63, CLU, DKK1, DRD4, EGF, FLOT1, GREM1, HIP1,
IQSEC2, IQSEC3, LDLRAP1, LOC100687983, MAGI2, NCDN, NECAB2, NEU3, NTF3, OPHN1, PICK1, PLCG2, PPT1, RABEP1, RNF216, SERPINE1, SFRP4, SMAP1, SYK, TAMALIN, TBC1D5, UNC119, USH1G, VAC14, VEGFA,
VTN, WDR54, WNT3A

GO term: regulation of receptor-mediated endocytosis
Any process that modulates the frequency, rate or extent of receptor mediated endocytosis, the uptake of external materials by cells, utilizing receptors to ensure specificity of transport.
Identifier: GO:0048259
Synonyms: regulation of receptor mediated endocytosis
Parent terms: is a regulation of endocytosis; is a regulation of vesicle-mediated transport
Regulates: regulates receptor-mediated endocytosis
Child terms with annotated genes: regulation of receptor internalization (35); positive regulation of receptor-mediated endocytosis (29); negative regulation of receptor-mediated endocytosis (10); regulation of clathrin-dependent endocytosis (7)
